# FAD binding

Organism: Caenorhabditis elegans
Source: Gene Ontology annotations
Aspect: molecular function
Evidence codes: IBA biological aspect of ancestor; IDA direct assay; IEA electronic annotation; ISS sequence or structural similarity

Binding to the oxidized form, FAD, of flavin-adenine dinucleotide, the coenzyme or the prosthetic group of various flavoprotein oxidoreductase enzymes.

Genes annotated directly (6):
- ddo-2 (D-aspartate oxidase 2): enables, IEA; ISS
- ddo-1 (D-aspartate oxidase 1;FAD dependent oxidoreductase domain-containing protein): enables, IDA PMID:20603179; IDA PMID:32376478; IEA
- ddo-3 (D-aspartate oxidase 3): enables, IEA; ISS
- prdh-1 (Proline dehydrogenase 1, mitochondrial): enables, ISS; IBA
- cblc-1 (MMACHC-like protein): enables, ISS; IBA
- ads-1 (Alkyldihydroxyacetonephosphate synthase): enables, IEA; ISS

Genes annotated directly: enables, IEA (19):
kmo-1 acox-1.3 acox-3 coq-6 acox-1.5 dhgd-1 daao-1 Y7A5A.1 acox-1.2 F15E6.6 acox-1.6 ero-1 F32D8.12 dhcr-24 acox-1.4 gad-3 kmo-2 acox-1.1 xdh-1

Genes annotated directly: enables, IBA (6):
mthf-1 T05H4.4 wah-1 Y9C9A.16 sqrd-1 hpo-19

Identifier: GO:0071949
Synonyms: oxidized flavin adenine dinucleotide binding; oxidized flavine-adenine dinucleotide binding
Parent terms: is a flavin adenine dinucleotide binding
